Organism: Homo sapiens
Source: DisGeNET, all sources
Class: Finding

Score 0.1 to 0.3 (19):
ASCL1, BRAF, CLCN7, EDN3, GDNF, ATXN3, PPP3CA, RET, TBX3, TNFSF11, CDK13, PHOX2B, TCIRG1, TRAF3IP2, IL17RA, SNX10, CLEC7A, IL17RC, IL17F

Disease: Abnormality of temperature regulation
UMLS: C1832160
